# HIF-2-alpha transcription factor network

Organism: Homo sapiens
Source: Harmonizome dataset PID Pathways
Set type: pathway
Association: protein-pathway associations from curated pathways
Measurement: association by literature curation

Genes (34):
- ABCG2 (ATP binding cassette subfamily G member 2 (JR blood group))
- ADORA2A (adenosine A2a receptor)
- APEX1 (apurinic/apyrimidinic endodeoxyribonuclease 1)
- ARNT (aryl hydrocarbon receptor nuclear translocator)
- BHLHE40 (basic helix-loop-helix family member e40)
- CITED2 (Cbp/p300 interacting transactivator with ED-rich tail 2)
- CREBBP (CREB binding lysine acetyltransferase)
- EFNA1 (ephrin A1)
- EGLN1 (egl-9 family hypoxia inducible factor 1)
- EGLN2 (egl-9 family hypoxia inducible factor 2)
- EGLN3 (egl-9 family hypoxia inducible factor 3)
- EIF3E (eukaryotic translation initiation factor 3 subunit E)
- ELK1 (ETS transcription factor ELK1)
- ELOB (elongin B)
- ELOC (elongin C)
- EP300 (EP300 lysine acetyltransferase)
- EPAS1 (endothelial PAS domain protein 1)
- EPO (erythropoietin)
- ETS1 (ETS proto-oncogene 1, transcription factor)
- FLT1 (fms related receptor tyrosine kinase 1)
- FXN (frataxin)
- HIF1AN (hypoxia inducible factor 1 subunit alpha inhibitor)
- KDR (kinase insert domain receptor)
- MMP14 (matrix metallopeptidase 14)
- PGK1 (phosphoglycerate kinase 1)
- POU5F1 (POU class 5 homeobox 1)
- SERPINE1 (serpin family E member 1)
- SIRT1 (sirtuin 1)
- SLC11A2 (solute carrier family 11 member 2)
- SLC2A1 (solute carrier family 2 member 1)
- SP1 (Sp1 transcription factor)
- TWIST1 (twist family bHLH transcription factor 1)
- VEGFA (vascular endothelial growth factor A)
- VHL (von Hippel-Lindau tumor suppressor)

Link: http://public.ndexbio.org/#/network/37358832-6193-11e5-8ac5-06603eb7f303
